Organism: Rattus norvegicus
Source: Alliance of Genome Resources disease annotations
Evidence codes: IEA electronic annotation

Associated genes (1):
- Col4a2 (collagen type IV alpha 2 chain): implicated via orthology, IEA based on COL4A2 (Hsa)

Disease: autosomal dominant brain small vessel disease 2A
A brain small vessel disease characterized by variable neurologic impairment resulting from disturbed vascular supply that leads to cerebral degeneration that has material basis in heterozygous mutation in COL4A2 on chromosome 13q34.
Identifier: DOID:0112314
Synonyms: BSVD2; Gould syndrome 2; POREN2; porencephaly 2
Parent terms: is a autosomal dominant disease; is a porencephaly; is a brain small vessel disease
